Set: T67-Small-Intestine Female 4W
Species: Rattus norvegicus
Database: Enrichr library MoTrPAC 2023
Set type: genes responding to endurance training in rat tissues
Resource: https://motrpac-data.org/

Down-regulated or lower (9):
- AABR07064503.1
- Cela2a (chymotrypsin like elastase 2A)
- Clps (colipase)
- Ctrb1 (chymotrypsinogen B1)
- Dcun1d2 (defective in cullin neddylation 1 domain containing 2)
- Hdac6 (histone deacetylase 6)
- Pigg (phosphatidylinositol glycan anchor biosynthesis, class G)
- Pnlip (pancreatic lipase)
- Rnase1 (ribonuclease A family member 1, pancreatic)
